Transcription factor: RCOR2 (REST corepressor 2) (part 2 of 2)
Species: Homo sapiens
Database: TFLink, small- and large-scale evidence

Targets, continued:
PAK4, KIF23, AUP1, KIF3B, ITPKA, TRAF2, ABHD17B, ZNF579, JAK3, ARHGDIA, PMS2, FNTA, UBE4A, SLC7A7, ZC3HC1, MAD1L1, SUCLA2, EVPL, PDLIM2, UBALD1, ILRUN, LNPK, NEMP2, AP5M1, ZNF704,
SLC26A1, NME1, DET1, USP3, TRMT61A, UBE2S, CILK1, ATP8B3, HEATR5A, LPAR6, PTPRM, ZFAND2A, STARD10, PPIB, C9orf78, GMCL1, ST3GAL5, PPP1R9A, GSTA4, NR0B2, BCS1L, VNN3P, POGK, IYD, TIMM13,
EXOSC6, USP30, WDR13, RPSA, NFKBIA, ATG16L2, TROAP, PRR5, UBE2F-SCLY, MADCAM1, GDF1, CTSD, HIP1, MYO7A, CLDN11, KNG1, CALM2, FIG4, BPHL, NECAP1, DAG1, CACNA2D4, ZNF713, TRAK1, CSNK1D,
NSL1, CNKSR1, TRIB3, RER1, GINM1, TMEM123, RAD9B, DOLPP1, TENT4B, RNASEH2B, DNAJB4, FRS3, HSD17B2, APOL2, IRF2BP1, TMEM150B, ADIPOR2, SOCS7, TMEM248, ESPN, ALKBH2, GUCD1, LRRC27, SOWAHC, ZBTB38,
F11R, FKBPL, CLVS1, LSP1, TET1, PSMD3, NREP, ELF3, SAP18, RNF111, PCK1, TRAPPC12, LSR, GPR37L1, CNNM2, STAT3, RARS1, SLC7A5, ZFP90, PLEKHM3, DIP2B, ISCA2, GON4L, TBC1D9B, POLR2J,
ROBO4, COX7A2, ZNF596, APOC4, KHSRP, WTIP, SAMD4A, FARSB, MED22, FAIM, ZNF443, POFUT3, RIOX1, ENSA, EXTL3, STN1, YME1L1, PIGQ, FBXL19, SRCIN1, TBC1D5, CREB1, CXCL17, CLDN19, S100A13,
GDPD3, UBA5, ZNF331, PLEKHB2, BCAR3, LPCAT4, SPRY1, WDR7, POGZ, TOMM40, C2CD5, RERE, POLR3D, SKIDA1, TMEM161A, FSD1, MACROH2A2, CLDN14, SH3TC1, SLC25A15, FOXN2, ARHGEF37, ASGR2, CYP4F2, EPS8L2,
EXOC6B, ESCO1, DLG5, ARID5A, RIC8B, TRIM46, TRIM47, TNRC6B, CNPY4, FBXO25, TMEM221, ZNF639, CBX4, MCM6, MVB12B, ZAP70, ADAT2, FEM1C, ITIH1, SERPINE1, MMP15, SMARCAD1, KLLN, DIDO1, C4orf36,
PTMA, STKLD1, DEPDC7, TRMT44, ZBTB45, TIMM22, SH3RF2, TEX9, SLC25A25, PKD1L2, HIBADH, FMC1, KIAA0319L, EFEMP2, XRCC1, NLRX1, SBDS, S1PR5, GOT2, CGB2, TIPE2, SGSM3, NOS3, BCAM, GPR6,
TF, MAST3, PFN1, ZW10, PTGES2, PPARA, TLK2, RAB3IL1, BBIP1, BIRC2, GFER, CITED4, YDJC, WDR74, RNF183, TCF12, ATG4D, SLC11A2, TRAIP, TSC22D4, SLC35F5, LYRM1, SLC28A1, NDUFAF1, NRDE2,
MTERF3, RGN, TNPO2, WDPCP, CHD1, RASSF7, NUDT3, KIF22, OGDHL, SMIM24, CDKL4, IL4R, GTPBP1, ZNF786, PTK7, ABCA3, TCAF2C, IFT56, ZNF280D, AP4S1, GPHRB, ORC5, IRF2BPL, TRPV3, COL16A1,
ZSWIM4, SF3B6, RPH3AL, GPR108, DDX59, PCMT1, RSF1, TAF6L, SLC25A10, NQO1, TXNRD1, MRPL17, UTP4, TM2D3, PWP1, NICN1, HELLS, SCCPDH, KDF1, NOX4, SLC2A4RG, HAGH, MED17, MTF2, MRPL34,
ERCC1, POLR3E, TTC23L, MEIS1, EIF4ENIF1, TRIM44, ABCC3, ADH6, MTERF4, KANK1, GNA13, CLYBL, TNNC1, MRPL4, NOXA1, G6PC1, NOTCH2NLA, NTAN1, RCL1, ACAP3, CSRNP2, CBX2, SLC39A11, CFAP54, NELFCD,
ZC3H12A, RPS7, AIF1, RETSAT, PAWR, SLC52A3, DLC1, NUP50, APOLD1, ZNF234, DENND1A, DLGAP4, PPIA, OSGEPL1, IMMT, USP48, RDH10, MORC3, TMEM138, PITPNC1, RPL6, COL9A2, FXN, PUS1, ACTR6,
TSG101, UGT2B10, PFKFB4, ENKUR, MSH5, TCF19, MPZL3, RAD51C, SHC2, HIBCH, UNK, IQSEC1, PADI2, TMEM140, POU2AF1, NCOA4, ZBBX, KLB, SLC16A3, MTSS1, BCKDK, CUL7, ACOT7, SNX25, MRRF,
LRIG1, THUMPD1, TBL1X, TENT5B, ACOX3, TSPAN1, TFAM, CDKN2D, NCOR1, COL27A1, PLEKHH2, AQP10, UBE2O, H2BC4, BUD13, EEF1E1-BLOC1S5, ADPRHL1, APOA5, CMTR2, TAF2, SLC25A37, CCAR2, RNF139, TATDN3, DENR,
PPM1H, GPSM2, RPS5, NFIC, PINK1, CYP3A43, MAZ, FBN3, SMARCAL1, MIEN1, ZBTB34, HS3ST2, ISG15, PHYH, RRS1, ATL1, ABCA1, PIP4P1, NHLRC3, ZMAT3, INTS5, EXOC6, YAE1, RIN1, PIN4,
GNAI3, EPG5, MAP2K1, LMBRD1, MAPK3, FANCL, ERMAP, FLII, SLC34A1, TIA1, FBXO22, PITX3, RPS3A, SH3BP2, SPOPL, GCH1, TSNAX-DISC1, ATPAF2, PIF1, PPP4R1, CCDC42, VPS37B, LIPT1, ACSL6, TOR2A,
PTEN, ZNF367, NOL11, RPL36, RBSN, NYAP1, AGPAT3, DNAJC25, NCOA1, ANKRD54, PSPH, FASN, CHMP1B, CSNK1A1, IFT54, PLEKHB1, METTL21A, USH1G, RUMY1, PLXDC1, KRTAP3-1, AHCTF1, SOD2, GCDH, CEP112,
DCP1A, IRF9, LASP1, ST6GALNAC2, PTDSS2, ANGEL2, CUEDC2, ZNF148, SYN3, BORCS5, EPHA1, PDLIM7, TMEM139, RGS14, FCMR, GPX3, NEK8, CLN6, UBAP2L, SS18, POR, SACK1D, TMCO2, PNKP, LMNTD2,
RASSF5, SFXN3, GRM1, MAP4K5, STX18, KCTD21, ACTR3, TMEM234, CASP2, LRRC1, EI24, CLUL1, CNOT11, RANGRF, ULK4, RAB27A, CNNM4, CSGALNACT1, POLR3G, NUP85, CDC42SE1, PSMD4, LEPROT, POLR2B, USP20,
DGAT1, MB, SPHK2, GNL1, STK35, CCHCR1, GINS1, AHSG, MAGI3, PSMF1, PRKCZ, ZNF225, GPR35, BRMS1, LTBP3, HOOK1, TLE6, GSTO1, DNMT3A, TMSB4Y, SARM1, INF2, EFNA1, ETV4, AVPI1,
ATIC, BOD1L1, FNDC3B, FHAD1, DNAJC2, PDE2A, TMEM102, PYGL, ARNT, ZNF638, IFT80, ORMDL1, TIMM10B, MANEAL, ASB6, ATF7IP, CPVL, RALB, ZDHHC24, ECE2, USP22, FAM228B, TST, LIN54, MAIP1,
THAP4, SFXN4, RPS6KC1, MRPS28, MIDEAS, CES1, AKR1C4, CHERP, UBOX5, ZNF697, PALM2AKAP2, PTGES3, REEP5, TLE5, STX16-NPEPL1, PLCB3, ATAD3B, DRC8, SLC43A1, CDCA7, ESYT3, SEPTIN2, DAAM1, CNIH1, WDR31,
TLDC2, BASP1, TXNDC11, PCSK9, INPP5D, RPP21, CNPPD1, CCL15-CCL14, SHBG, CFAP276, CERCAM, SYTL1, MAPK6, KRCC1, GTF2H4, RTN4, TTYH1, NDUFA6, ETHE1, HOMER3, ALDOC, LEMD2, TMEM98, KIF5B, CADM1,
SUN3, GATA4, CUL4A, PEBP1, MFSD8, GLYR1, B3GALNT2, TKT, BRD2, VCPKMT, ZSCAN16, HAAO, STK25, C2orf76, PTPRU, CDC16, GNPTG, NDUFS4, CHCHD2, STXBP5L, RBM45, ZNHIT1, CFAP61, LIMA1, LPIN3,
SP5, VPS9D1, DPF1, SCARA3, SRP14, BHLHA15, TBPL1, GDF15, RABL3, UQCR10, MYOM1, ZNRF3, CHD2, AP3M1, API5, BMP1, RNF130, S100A1, IKBKG, PCGF5, TREH, TXNL1, ESRRA, HEY1, POLQ,
CIITA, DNAH11, LONP2, CLK4, WDR27, TRMT61B, PPP3CB, UBE2D2, TCEA2, MYBPC1, NDRG4, PHLDB2, SCAF1, MATCAP2, TMEM179B, SLC9A5, SOCS1, RNF149, STK38L, GATAD2B, MIER1, POT1, TNFAIP1, ASH2L, ZNF816,
SERPINA12, RAD9A, STAT6, FOSB, TMEM186, ACTR5, LPGAT1, TRABD, TMEM192, SERPINA11, GAPDH, RTCA, ATP1B1, RHBDF2, KMT5A, ATP6V1G2-DDX39B, AIG1, SPTBN2, AMDHD1, SCAF11, MIX23, TRNAU1AP, HOMER1, ABCC4, PPM1N,
FDXACB1, PSMD14, PTGR2, LATS2, ANAPC13, OSBPL3, ZNF354B, KRT15, APPBP2, HS3ST5, ZNF214, IVNS1ABP, SEC22B, DAB1, DOCK4, NCOR2, SOX7, CDH24, PICALM, CNN3, KIAA1671, RMDN2, FAM193B, DNAJB12, CDC50A,
PTK2, MRAS, NRSN2, NHEJ1, AFG2A, DCAF1, TFRC, ORMDL3, MEX3C, DYNC2I1, PRPF40B, QDPR, HDDC3, EIF1B, GYG1, ZCCHC10, RAB14, MRPS23, CUL9, NDUFAF5, FANCC, SSTR5, CTNNBL1, ALOXE3, TLCD1,
NBEAL2, HPS1, NDUFC2-KCTD14, PTRH1, L2HGDH, AP1AR, TTC3, SRSF5, ZNF155, CCDC194, NOP56, GTF3C1, PLAC1, TPRA1, RCAN1, RHOB, MRPS31, N4BP2L2, OAF, BIVM, TMEM126A, DBF4, ZNHIT3, TYMP, ZNF791,
UNG, TMOD2, HSPA6, PPAT, SERPINF1, GREB1, CBLL1, NFKBIZ, WIPI1, PLA2G4D, AP2S1, HELZ, KLHL25, PLEKHG2, CAPS, LGALS1, MORF4L1, PRIM1, CEP57L1, PTPRS, BZW1, ZNF621, ZNF473, ERN1, RNF166,
LMTK2, DVL3, ADGRG3, FAAP20, GRB7, FSAF1, METTL3, ATN1, RAP1A, CCDC117, TMEM135, PRCP, EXOC5, THAP10, RUNDC3A, RASGRF1, REPS1, ZFP36, MGST3, TENT2, DOK4, CAB39, WDSUB1, CYB5R4, TPGS1,
NSMCE1, SH3BP4, FASTKD4, APC2, OTUB1, UBL7, MED23, ESYT2, CASP4, CISD2, HMGA1, UBA1, MGAT4B, SMC4, DMAC2L, STX10, EIF3F, ARHGEF17, PPCDC, FAM220A, SDK2, TXNDC9, BAP18, SPAG4, FGD4,
SHANK2, COTL1, SIKE1, ECT2, RBBP6, SPRING, FOXRED1, GSE1, CCDC22, RNF38, DRAP1, C2CD3, JARID2, HMGXB3, ZC3H3, RPL27, KHK, HAVCR1, UTP6, TBC1D8, FKSG59, MLLT1, MPST, C1orf35, CARINH,
YEATS2, TMEM220, TCTN3, RRP12, PAFAH2, TBC1D2, ARPC4, CACNA1A, RBM15B, IRX3, HNRNPLL, MBTPS2, PHYKPL, TMEM87A, KIAA1328, RIN3, ZNF114, CFAP36, SCMH1, SYNJ2, PLEKHM1, TMPPE, SLC2A4, NOL7, TFEB,
SCP2, H1-10, OARD1, TASOR, ITGB2, IPO13, SALL1, ABCB10, RPN2, TRUB1, VSTM2L, RBM5, PSMD5, LAMC1, LCK, USP27X, P3H3, CCDC157, SYNCRIP, TRMT6, GTF3C4, BST2, PLCXD1, DMAP1, NEIL1,
PEX11A, TSKU, DENND4A, DEPDC5, CABLES2, NDUFA5, HES1, MALSU1, METTL25B, SFSWAP, MCM8, MGAT5, PSORS1C1, TBC1D10B, RND1, LDLR, SREBF1, HIGD1A, TNFSF4, CHN2, PECR, POU6F1, CDR2, TNFRSF10B, ABI2,
PTPN4, ARL2-SNX15, STAP2, MCMBP, DDR1, AARSD1, HADHA, TCP11L2, SMAD3, DNMT3B, PPP1R8, MRPS21, UBE2K, GLRA1, H4C1, CABLES1, HSPD1, MAP2K5, DHRS7B, NARF, KLHL20, FBRSL1, FKBP9, ENAH, TMEM184A,
TEX10, SP7, STX17, TRAPPC5, MAP3K15, DOP1B, ALG13, TRIM7, NRP1, TNKS2, NME2, NFKB2, TERF2, STARD6, MAT1A, AP3B2, SCRN2, MOSPD3, PXYLP1, PAQR4, SLC25A23, NUMA1, PRICKLE4, GLYCTK, ANKRD1,
BZW2, TBCD, LEPR, POLD4, ZNF292, MED16, C1QTNF6, TNFSF10, STUM, CALM3, MNS1, TFB1M, MSI2, ATP5IF1, TMBIM1, PYCR1, C5, VPS37D, PYGO2, CPLX2, LIPG, P2RX6, SERPINB9, EVA1B, PDLIM1,
ATP1A1, PCTP, MRPL33, SORBS2, TBX6, NIPAL3, TTR, EIF3G, CYP7A1, KIAA1586, PIGW, EXD3, TMEM208, SPCS1, TBL1XR1, WASHC2A, AGT, LYPLA2, MED12, GPR160, CNOT10, ANKRD65, SMARCD2, ZNF821, ZNF684,
GCNT1, GPAM, PUS10, SLC44A1, CHML, RTKN, NPDC1, ABT1, CHCHD3, CEMIP, AOC2, FASTK, TUBGCP6, RPL9, TTC14, RHOF, EML2, ARHGAP24, CCDC71, TOPBP1, KCTD14, NGDN, SDE2, EPS8L3, CCDC163,
PARP16, APBB1, SLC50A1, CCDC191, TMEM59L, PPA2, TSSK3, CPN2, KYNU, SESN1, DMTN, KAZALD1, AK2, SIRT6, SACK1G, ABCB9, MRPS14, MAG, CFLAR, PPFIA3, NVL, FAM186A, UCP2, NUDT9, PAAT,
CHI3L2, ABCC5, GARRE1, ZNF3, GASK1B, HHATL, SDC1, TAX1BP1, ARCN1, ZKSCAN5, ZBTB35, TPGS2, PINX1, TMCC3, CDC34, LCORL, RPS27, PDK1, DNAAF8, DNM2, CEP164, DCAF11, NEU1, CHPF2, MT2A,
CPPED1, SERP1, STK40, ADPRS, OMA1, RANBP2, GPATCH4, RNF144B, FLT3LG, CAMLG, CLU, USPL1, ETFBKMT, HYOU1, COMT, GALK1, TXNIP, YJU2B, PAQR7, FXYD1, NDRG2, RAP2C, ATP1B3, DCBLD2, SRSF1,
DNAJC25-GNG10, KRTCAP2, DHRS13, OSBPL10, TOGARAM2, CCNT2, ZNF451, MVK, NEDD9, EVI5, CDC25B, CHSY1, C1QBP, SERPIND1, ATP5F1A, OBSL1, ZNF549, PPP2R5C, NFYA, HSPBAP1, TPRN, TAB3, AKAP19, CDC6, AP2A1,
UBE2L3, RORC, IQCN, LRRC58, GLOD5, EMC6, DNAJC6, CFB, FMNL3, RANBP9, RAB6A, TEX14, SHISA5, MYL11, ZCCHC8, CLTB, MED4, ZNF548, PIERCE2, SLIRP, MYDGF, SLCO2B1, CWF19L2, CATSPERZ, IPO4,
ZNF555, BCAT1, BAG6, BATF2, CHST12, TSTD2, LMO7, CTDP1, HSPB9, MRPS10, SRSF4, ANKRD39, TEX2, SLC35D2, BATF3, BMERB1, ID2, NAA40, FCHSD2, DDX42, PITHD1, HSF2BP, EXOSC3, CXCL2, CSTPP1,
RPS18, MYH11, IGFALS, PTPRA, COASY, POC1A, SMAD7, ZNF69, ABRAXAS2, ELP1, APOC3, FASTKD5, ECI1, CTCF, ASGR1, MC1R, CA14, DRC7, MBLAC1, CTSB, PDRG1, XBP1, TIGD2, MBNL1, ANXA5,
HBP1, FASTKD1, CASP9, BMP4, HEXIM1, TMEM51, ELP3, DDIAS, PRKACA, ASF1A, PDE6D, HEMK2, HES4, SORBS1, ABLIM1, CD274, MINDY2, ITFG2, FUS, THUMPD2, SCGN, PCSK4, NCBP1, QPCTL, DSP,
SMARCC2, MRFAP1L1, PDE4A, LZTS2, SLC44A4, COG8, NECTIN2, ARFRP1, TMEM82, PIM1, REXO1, CRYM, SLC38A9, RNF10, CHRNB4, PRMT5, ABCD4, FCHO1, ANO6, TAP1, DTD1, ATXN1, SH3PXD2A, IQGAP1, RWDD3,
KRT18, NME4, CTNNB1, CS, ROBO3, KLC1, COPZ1, BCL3, OSMR, RCN1, CHD6, SNX19, ZC3H13, MYO18A, TTLL1, MED30, RRP1B, ACSS3, FRAT1, PBLD, ZNF383, GNG4, B3GNT4, PNPT1, MIGA2,
TCFL5, PRDX1, SCUBE1, NCBP3, CHD8, ARRB1, TOR4A, USP34, AVIL, IER2, ZNF24, TNRC6C, EIF2AK4, BTBD19, SRC, MRPS22, ADGRG6, ITGB1, HIGD2A, ZNG1F, DUSP6, MRPL45, ZBTB21, COPS7B, DYNLT2,
FOXO3, DEK, KCNS1, SCNN1D, GINS2, MEGF9, AIFM2, LARGE1, SYCE3, ARSB, PFDN4, TSC1, ASB9, C6orf120, KDM1A, FOXRED2, CDK5RAP1, ENPP3, HEG1, CCNT1, PCGF2, SRSF11, FAM76B, SAMD8, ACSM3,
PICK1, GNS, TIMM17A, CENPS, OTOP2, RESF1, MFGE8, DST, PRSS36, SCLY, PRR7, FUT6, PPRC1, IST1, RFK, PDZK1IP1, SLC25A29, PPHLN1, ARAF, DPP9, CALR3, SYNJ1, PPP4R3A, TMEM120A, MELTF,
MORF4L2, EPHB4, SNRPD1, IDE, CFAP43, KCTD2, LPCAT3, FBXW8, SELENOT, EIPR1, SLC67A2, LRP5, ABHD5, DENND10, COX20, TPRKB, UBE4B, F10, GFAP, HEATR3, TPST2, ZNF76, PPFIBP2, ARHGEF16, ARMH1,
ACAD9, WIZ, SEMA6A, REPIN1, KANSL2, CDC14A, RGS19, ZNF628, CCDC86, YOD1, FMO5, CRYBG1, SUZ12, CABIN1, IL13RA1, MNAT1, DNAAF3, CCNG2, GYS1, SETD9, TSLIG3B, ADD3, TANGO6, GDF9, NUCKS1,
USP10, BRME1, EEF1E1, ERCC6, CFAP68, MRPL44, SSU72, HEXB, RGL1, ZNF771, C4BPB, RNGTT, MAPK14, ZNF417, PDPR, AGPAT5, MTMR12, ANKRD40, PDGFRB, DLST, GSTCD, RRBP1, KDM4C, CPSF3, EIF4G1,
DDT, TLE2, EOMES, HSD11B1L, YBX3, TBC1D22A, LRRC37A3, ZCCHC2, TIMM9, MAP3K8, DEF8, NCOA6, HCFC2, NOL10, FDX2, OAZ1, MRPL49, ZKSCAN2, CYP27A1, NOMO2, PLS1, NFE2L1, POLR2I, ANKS4B, GOLGA8A,
ASCC2, SKIC8, ARID5B, NCAPG, PTS, KIFC3, CAPN11, CRLS1, TMEM40, FCF1, SLC29A2, ZBED5, BMPR1A, ARMC9, GRAMD1A, MCM2, SIPA1L3, LITAF, EXD1, CENPS-CORT, SLC20A1, RARA, PELI1, CRLF3, SERGEF,
KCNJ4, THTPA, SEC11C, KMT5B, ADK, KAT14, IGDCC3, PPP1CC, GGACT, SAMD14, SCAF4, NHSL1, KDM2B, LYSMD1, TNNC2, GALNT10, TTC39C, NFE2L2, SH3KBP1, ARFIP2, PRXL2C, VPS11, RPL19, CYREN, MYCBP,
PRKD2, FAT1, MRPL19, SNAP29, DAND5, NUDC, DUSP9, SCFD1, CEP70, NPHP1, ANKEF1, A2M, SCN3A, STC2, EDDM13, SPC24, LRMDA, CHMP6, GTF2E2, NELFA, FAM3A, STX3, ZNF337, SLC39A3, NAA80,
CAPZA1, USP35, OAT, WDR93, RAB29, TRAPPC6B, ARL2, NFYC, TJAP1, TOMM20, KMT2E, PHKB, CHD9, TFPI, GTF3C3, BTF3L4, TNPO3, HSPA1A, ZNF609, C16orf46, EIF6, AREL1, ZNF696, RASGRF2, IGSF23,
CPB2, TMEM267, MBLAC2, CWC15, C19orf73, MESP2, COMMD6, CDKN1B, TLK1, PTGDR2, SLC26A10P, MPP1, DHX33, SAAL1, TJP3, ARMC6, WSB2, KBTBD6, MYL6, C2CD4A, CENPA, TXNRD2, IL6R, HPN, SNIP1,
ARHGEF12, PSME3IP1, ALG1, RPS29, CIB4, SPATA20, AOPEP, RGS5, ADAR, NF2, DNAAF5, RFFL, NHERF2, CARD10, CLK1, RUFY3, COG2, WWC1, RAF1, CDKAL1, DYSF, SRFBP1, ZNF484, RPTOR, CNOT9,
SUMO1, UBC, ECPAS, ZC3H4, ECSIT, CD72, ASAH1, EEIG1, IER3, AP1S1, POLR3C, RANGAP1, TMEM37, CABYR, SNX30, TMCC1, XPC, RTN2, PKN1, ADRA1D, RBM23, TAS1R1, UBE3D, FSIP1, LRRC49,
ELAPOR1, TAF1C, STAG1, GLT8D2, SEC13, GHRL, IGF2BP1, MAN2A1, ZNF644, SYBU, ARL6IP5, P2RY8, UBE2Z, MYCBP2, FZR1, TATDN1, CAMK2G, PLEKHG3, TAB2, TLCD3B, TGM4, SEC31A, ANKMY2, SLC7A6, SOCS5,
NFKBIL1, TEAD4, ST6GAL1, PRMT2IP, POGLUT2, SPIDR, B3GNT3, RHBDF1, NDOR1, DEPP1, RNF39, MTTP, YWHAE, COX4I1, ELL2, ZNF799, ZNF564, FABP3, GTF2I, ZNF501, DNPH1, GNAL, FLNA, RPS6KL1, ZNF200,
ATP13A1, FBXW5, ZNF524, PLIN3, CTXN2, SFR1, CDA, HM13, CCDC85B, SLAIN2, BTG1, TMEM263, NSUN6, DDB2, KCTD20, TAF12, GYG2, SLC25A19, VDAC1, TMEM132A, SUPT3H, ARID1A, TGFBR3, SEZ6, PHKG2,
MTF1, PDCD6, BRAP, PDP1, NXF1, DDX54, TPD52L2, GSDMD, DPY19L1, LCN8, HGFAC, TUBGCP3, ELOVL1, ITCH, C9orf72, VWA7, NAE1, NXPH3, ALDH1A2, KPNA5, HNMT, PPP6R2, UNC13B, LMNB2, SLC35D1,
PRPF4, RAD23A, SLC25A47, C1RL, INTS14, ANKRD9, ARPC5, CTPS1, LRP10, C17orf75, INTS4, DLK2, EFCAB12, NIPSNAP2, NECTIN1, SPIRE2, PRRG2, RAPGEF1, SORBS3, ELK4, MYBL2, CXXC5, DNASE1, MAP4K3, NFATC4,
TEF, RDH13, EEPD1, ZNF610, PAOX, GALNT13, RPP14, HRG, GANC, FOXJ3, CPEB4, ABCB1, NDUFAB1, HSPE1-MOB4, GNG7, ZNF8, ILF2, IZUMO4, SEPTIN9, PSMG2, ADAMTSL4, RAB3C, SPHK1, CCDC61, ZNF668,
PPIL6, CMTM8, EMC2, PLPP6, TIPE1, HSD3B7, MFF, LDAH, SEL1L3, F13B, SPATS2L, FIS1, SPACA9, E2F2, TNRC6A, E2F3, IFT38, TTLL11, ESF1, VILL, NUDT6, WASF2, PMEL, MRPL42, P4HB,
VPS29, AAR2, TCF7, SPRYD7, SAE1, DTNA, PCED1A, AGBL5, GPI, CYBA, ADAM10, MAP1S, AGXT, OSBPL6, GAS2, SECISBP2, HAUS1, RABGGTA, TRIP12, UGP2, NIT2, FLYWCH1, ABHD16A, ZNF321P, ARL17A,
PYGM, PDE8A, DHFR2, PLPP5, ASXL2, NOL9, DHTKD1, SANBR, ZNF350, SLC60A1, TTLL4, SIGMAR1, EIF4A2, NGEF, UBE2F, TK1, CYP2E1, NSUN3, B2M, ERBB2, GLB1, SPRED2, SNX31, MCRIP2, DUSP11,
AAAS, NDRG1, GHR, HSF4, STK10, DHX8, METTL14, EEF1AKMT4, PTCD1, CRBN, MBNL3, PPP1R13L, RARB, XPO6, ARHGAP45, ZNF256, H2AC7, UPP1, GNAI2, PPP1R3D, SCG5, PACSIN2, PHF1, EBAG9, ZNF223,
PROSER1, SNORC, MST1R, PCSK1, FBXO43, TSACC, ANAPC5, C4BPA, LIG3, CDK3, PPP1R7, CEP63, NSUN4, GUCY2D, DTWD1, FAM53C, AIFM3, RPL34, HSDL2, ZFP36L2, TEAD1, RPS17, RBFOX2, TMEM62, ARL5B,
RNFT2, WDR90, SLC4A1, TASOR2, SEC23A, SLC4A7, SOS1, UGT2B7, MYRFL, POLI, GRK6, BLOC1S1, RBAK, RIOK2, WDR19, ETNK2, NHSL3, ZNF444, NELFE, TAOK1, PDZD9, NSUN5, PWWP3A, LGR5, PLLP,
AFF1, CNKSR3, COQ6, ACYP2, CANT1, NR1H3, MKRN2, TCIRG1, RASA1, PATL1, NLE1, ATR, RHOT1, ATP13A4, PSMD8, ATOSA, RAB13, NDUFB3, RAB37, ZNRF2, DNPEP, CSTF1, VPS37C, TTC9C, ALAS1,
H2BC5, ZNF747, ABCC2, TMBIM6, MAP7D1, PPP1CA, BFSP1, CWC25, NOL3, VEGFD, CDK19, SRRM3, RPL11, AMPD2, INHA, PSAP, SEPTIN12, SGTA, IRS1, BLTP2, ZNF165, PRR3, HERC5, NACC1, FLCN,
AMN1, MYO15A, NCOA3, MISFA, EPCAM, GNPAT, PMS1, TCTN1, HP, NUF2, SYT4, DAPK3, SEC24A, CFAP69, UQCR11, RABGEF1, TMED2, COMMD7, GEMIN6, SMCO4, PLXNB1, ITGA3, ZFAND6, KLF10, GCC2,
CD7, CDC42, ZNF385A, OPN3, NATD1, ARHGEF40, SQSTM1, ZNF749, ARHGEF1, NEK7, CARS2, BET1, ZCCHC4, AGMAT, DYNC1LI2, ATXN2L, RPGRIP1L, ATAD5, NR2C2AP, CTSA, APOE, FGF17, PMPCB, ESRP2, SPATA2,
PET117, ITPR1, CD83, IL18R1, LFNG, ENOSF1, WDR25, TBL2, SNX14, EXOC7, ACTA2, NANP, SLC6A6, SLTM, EZH1, PPP1R3E, CBLC, NUP153, ZNF517, PC, RNF25, NUP214, JUN, SDAD1, TOMM5,
STARD3NL, MRPS25, KANSL3, KHNYN, OSGIN1, BTBD7, FERRY3, LDLRAP1, SLC22A4, SMPD2, TNPO1, UBE2D3, PLXND1, RNASE2, DHDDS, PRKRIP1, PRKAA1, HIVEP1, LRRFIP2, PTCH1, SPAG1, ZNF25, LMNB1, NR1H2, SUDS3,
HDAC2, FUT5, RNASE4, CAMKK1, ISLR2, ZNF781, ERI1, PPP1R21, AKAP12, MTFR1L, TLE3, CDC73, YAF2, FBXO34, LMTK3, AMBP, NDUFAF4, ANXA2R, OTUD6B, OBI1, MPPE1, CMTM3, CDIP1, PSEN1, PRMT7,
MRPS18C, KDM6B, PLEKHG6, TCF7L2, TGM2, PREX1, RCC1, WDR24, TMEM203, TCF3, MLH3, NECAP2, BCL2L2, BCL10, SCRN1, ZNF613, FAM107B, ARHGAP26, CCT6A, PRKAR1A, PXN, KNL1, RNF19A, C2orf42, AGPS,
NCAPD2, GATC, CCN2
